Set: regulation of meiotic cell cycle (GO:0051445)
Species: Caenorhabditis elegans
Database: WormEnrichr library GO Biological Process GeneRIF Predicted zscore
Set type: genes predicted for the term from their co-expression with genes already linked to it

Genes (200):
ntl-2.2, nmy-2, kin-4, npp-14, crml-1, ent-5, smc-6, sep-1, sqv-5, pup-2, aka-1, fsn-1, mip-1, tbc-2, meg-1, cpg-1, memi-3, F54E12.2, cdc-48.1, ced-3, rnp-8, lotr-1, nefr-1, dgtr-1, gyg-2,
oma-2, dna-2, ari-1.4, sun-1, orc-1, F46B6.5, gln-5, gla-3, ptr-2, samp-1, clk-2, ifet-1, gsox-1, D1044.6, snpc-4, T19B4.5, cdt-2, Y65A5A.2, C06A1.4, srgp-1, ima-1, wdr-5.3, hcp-1, mip-2, K11H3.4,
klc-1, tim-1, hop-1, wee-1.3, C08F8.3, T24D1.3, picc-1, Y57A10A.31, K12D12.5, C50B6.3, F55A12.5, chin-1, F31F6.2, R04D3.3, mre-11, puf-6, meg-4, puf-8, syp-5, C27C12.3, him-1, egg-3, ima-2, wago-4, cdc-25.1,
gfat-2, C50F2.2, oops-1, pold-1, abi-1, parp-1, Y43E12A.3, gld-1, uba-1, usip-1, F31F6.1, cye-1, ZK973.1, duo-3, isw-1, gldi-5, rcor-1, gon-14, pqn-59, glp-1, elli-1, memi-1, athp-1, zif-1, mex-1,
orc-4, npp-7, ubxn-6, puf-7, W03C9.2, nos-1, R07B7.2, R06C7.2, duo-1, gon-4, trcs-2, T07C4.3, spn-4, rmh-1, ztf-20, such-1, drp-1, C50E3.5, W06B4.1, spd-2, hira-1, T22D1.5, zyg-9, cgh-1, acs-13,
inx-22, lex-1, ufd-3, B0432.8, let-99, sin-3, wago-1, icp-1, ani-1, scc-1, smc-4, C16C8.12, zipt-7.1, klp-19, F56C9.6, mex-6, cpb-3, mut-7, xnd-1, xpf-1, par-3, rev-3, mrp-4, cbd-1, T05F1.2,
R119.1, puf-5, C27D9.1, marc-3, egg-6, msh-6, nemp-1, puf-11, nasp-2, pole-1, rad-54.L, chs-1, hpo-40, hrde-1, F19B10.5, meg-2, K09E3.7, cey-3, sumv-1, egg-2, T24D1.2, gld-3, rga-3, daf-18, plk-1,
memi-2, plk-3, C49F5.6, mex-5, ect-2, npp-10, deps-1, F33E11.3, npp-9, zyg-11, zwl-1, rme-2, hsr-9, egg-1, F23D12.2, F26G1.1, snpc-1.2, F31F6.3, tbcd-1, mcm-2, F45F2.10, cey-2, pgap-1, puf-3, H04D03.2
